# (+)-TETRAHYDROBERBERINE

Organism: Homo sapiens
Source: DGIdb

Targets (4):
- CYP2D6 (cytochrome P450 family 2 subfamily D member 6 (gene/pseudogene)): DTC
- CYP3A4 (cytochrome P450 family 3 subfamily A member 4): DTC
- CYP2C19 (cytochrome P450 family 2 subfamily C member 19): DTC
- CYP1A2 (cytochrome P450 family 1 subfamily A member 2): DTC
